Organism: Mus musculus
Source: MSigDB 2026.2.Mm, GO biological process

Members (251):
Ilk, Daxx, Fem1a, Lyn, Traf3ip1, Socs5, Dnajc3, Rgn, Cdk5rap1, Cib1, Garem1, Cd300a, Zfyve28, Hmgcr, Dbndd2, Adipoq, Insm1, Sirt2, Gprc5a, Sirt1, Arrb1, Psen1, Fkbp8, Gbp4, Zfp418,
Chmp6, Wnk1, Igf1, Gstp1, Ppp5c, Drd2, Pkn1, Kirrel1, Csk, Prdx3, Sfrp5, Ogt, Wnk4, Cav1, Iqgap1, Inpp5j, Akap1, Mstn, Psen2, Rb1, Cnksr3, Wee2, Dtnbp1, Lrrk1, Gadd45a,
Aida, Mllt1, Agt, Dmtn, Inppl1, Spink1, Pard3, Zc3h12a, Mast3, Ttc36, Angpt1, Kirrel2, Birc3, Sfrp2, Cav3, Smyd3, Dnaja1, Rps23rg1, Shb, Bdkrb1, Paqr3, Deptor, Bdkrb2, Casp3, Ctdsp1,
Cd109, Tfap4, Pibf1, Ddr2, Hnf4a, Prkrip1, Il18, Vps25, Gadd45b, Mapk7, Ptprc, Ptpn2, Met, Ccnb1, Hspa4, Impact, Acp4, Prpsap1, Hnf1a, Hnrnpu, Prkn, Gckr, Slfn1, Gskip, Mir26b,
Trib3, Trp73, Pard6a, Bag4, C9orf72, Nf2, Prkdc, Ager, Adora2a, Socs4, Ajuba, Ppp1r15a, Hgf, Atg14, Grk2, Nprl2, Cdkn2c, Fbln1, Gstp2, Chp1, Spry1, Cox11, Inca1, Zbed3, Spry4,
Cdkn1b, Ptpn13, Gsk3b, Ppp1r15b, 2610042L04Rik, Arpp19, Coro1c, Slit2, Rassf2, Pkia, Dusp10, Ppm1e, Rtraf, Rgs14, Pax6, Atxn1, Pkib, Igfbp3, Ibtk, Klhl31, Cdk5rap2, Dyrk1a, Mir26a-2, Prkar1a, Dynll1,
Sfrp1, Ptk6, Midn, Gadd45g, Niban1, Pcp4, Pebp1, Insr, Pdcd4, Adarb1, Nf1, Ppargc1a, Pycard, Adar, Lats1, Hipk3, Mtor, Errfi1, Taf7, Mas1, Zgpat, Ggnbp2, Nppa, Itgb1bp1, Samsn1,
Pten, Tmem132c, Il2, Npm1, Akt1s1, Fabp4, Ubash3b, Kat2b, Dapk1, Uri1, Fbxo7, Apc, Stk38, Cadm1, Thy1, Tmed2, Epm2a, Dusp6, Tigar, Spag9, Sh3bp5, Dvl1, Drd1, Nolc1, Cep43,
Tardbp, Drd5, Ptpn1, Il6, Ptpn6, Bag1, Atxn7, Nnt, Pkig, Prkca, Ctdsp2, Ppp4c, Cadm4, Ceacam1, Tsc2, Gfra2, Ctdspl, Bax, Plec, Tmem225, Ptprj, Bak1, Sh2d1b1, Cdkn1a, Jun,
Lats2, Ptgis, Pecam1, Pbk, Rabgef1, Nup62, Ptpn22, Mapk8ip1, Inpp5k, Parp14, Mir26a-1, Tsg101, Srcin1, Dusp7, Cdk5rap3, Men1, Prr5l, Ppia, Spry2, Ankle2, Cdkn2a, Ptpn5, Socs1, Cactin, Mfsd8,
Cep85

Gene set: GOBP_NEGATIVE_REGULATION_OF_PHOSPHATE_METABOLIC_PROCESS
negative regulation of phosphate metabolic process
Exact source: GO:0045936
